# Hofbauer cell, placenta

Organism: Homo sapiens
Source: Human Reference Atlas ASCT+B tables
Organ: placenta
References: https://doi.org/10.1016/j.placenta.2007.11.003; https://doi.org/10.1053/plac.2000.0559; PMID:8014121

Gene markers (3):
CD163 CD68 FCGR1A

Located in: villous mesenchyme
